Organism: Homo sapiens
Source: Harmonizome dataset DisGeNET Gene-Disease Associations
Set type: disease
Association: gene-disease associations curated from genetic association studies
Measurement: genetic association by data aggregation from genome-wide association and other genetic association studies

Genes (9):
BAP1, CALB2, MUC4, DPP4, CD274, CDKN2A, WT1, CLDN4, MTAP

Gene list: Sarcomatoid Mesothelioma
Link: https://www.disgenet.org/browser/0/1/0/C0334513
